PMC4496176-oncotarget-06-8687-s002.xls-breast down-regulated-Unnamed 85
Homo sapiens, Enrichr library Rummagene signatures

Study: PMC4496176
Set type: gene sets mined from supplementary tables of open-access papers
Resource: https://rummagene.com/

Labelled down (65):
- ADGRB1 (adhesion G protein-coupled receptor B1)
- APAF1 (apoptotic peptidase activating factor 1)
- ATM (ATM serine/threonine kinase)
- ATR (ATR checkpoint kinase)
- BAX (BCL2 associated X, apoptosis regulator)
- BBC3 (BCL2 binding component 3)
- BID (BH3 interacting domain death agonist)
- CASP3 (caspase 3)
- CASP8 (caspase 8)
- CASP9 (caspase 9)
- CCNB1 (cyclin B1)
- CCNB2 (cyclin B2)
- CCNB3 (cyclin B3)
- CCND1 (cyclin D1)
- CCND2 (cyclin D2)
- CCND3 (cyclin D3)
- CCNE1 (cyclin E1)
- CCNE2 (cyclin E2)
- CCNG1 (cyclin G1)
- CCNG2 (cyclin G2)
- CD82 (CD82 molecule)
- CDK1 (cyclin dependent kinase 1)
- CDK2 (cyclin dependent kinase 2)
- CDK4 (cyclin dependent kinase 4)
- CDK6 (cyclin dependent kinase 6)
- CDKN1A (cyclin dependent kinase inhibitor 1A)
- CDKN2A (cyclin dependent kinase inhibitor 2A)
- CHEK2 (checkpoint kinase 2)
- COP1 (COP1 E3 ubiquitin ligase)
- CYCS (cytochrome c, somatic)
- DDB2 (damage specific DNA binding protein 2)
- EI24 (EI24 autophagy associated transmembrane protein)
- FAS (Fas cell surface death receptor)
- GADD45A (growth arrest and DNA damage inducible alpha)
- GADD45B (growth arrest and DNA damage inducible beta)
- GADD45G (growth arrest and DNA damage inducible gamma)
- GTSE1 (G2 and S-phase expressed 1)
- IGF1 (insulin like growth factor 1)
- IGFBP3 (insulin like growth factor binding protein 3)
- MDM2 (MDM2 proto-oncogene)
- MDM4 (MDM4 regulator of p53)
- PERP (p53 apoptosis effector related to PMP22)
- PIDD1 (p53-induced death domain protein 1)
- PMAIP1 (phorbol-12-myristate-13-acetate-induced protein 1)
- PTEN (phosphatase and tensin homolog)
- RCHY1 (ring finger and CHY zinc finger domain containing 1)
- RPRM (reprimo, TP53 dependent G2 arrest mediator homolog)
- RRM2 (ribonucleotide reductase regulatory subunit M2)
- RRM2B (ribonucleotide reductase regulatory TP53 inducible subunit M2B)
- SERPINB5 (serpin family B member 5)
- SERPINE1 (serpin family E member 1)
- SESN1 (sestrin 1)
- SESN2 (sestrin 2)
- SFN (stratifin)
- SHISA5 (shisa family member 5)
- SIAH1 (siah E3 ubiquitin protein ligase 1)
- STEAP3 (STEAP3 metalloreductase)
- TNFRSF10A (TNF receptor superfamily member 10a)
- TNFRSF10B (TNF receptor superfamily member 10b)
- TNFRSF10C (TNF receptor superfamily member 10c)
- TNFRSF10D (TNF receptor superfamily member 10d)
- TP53 (tumor protein p53)
- TP73 (tumor protein p73)
- TSC2 (TSC complex subunit 2)
- ZMAT3 (zinc finger matrin-type 3)
